Compound: TIROFIBAN
Species: Homo sapiens
Database: DGIdb

Targets (5):
- FGB (fibrinogen beta chain): PharmGKB
- FGG (fibrinogen gamma chain): PharmGKB
- FGA (fibrinogen alpha chain): PharmGKB
- ITGB3 (integrin subunit beta 3): PharmGKB, TEND, TdgClinicalTrial
- ITGA2B (integrin subunit alpha 2b): PharmGKB, TEND, TdgClinicalTrial
